Organism: Homo sapiens
Source: Enrichr library BioPlex 2017
Set type: proteins that physically interact with the named protein or belong to its complex
Resource: http://bioplex.hms.harvard.edu/

Genes (16):
- CAMKV (CaM kinase like vesicle associated)
- FGF1 (fibroblast growth factor 1)
- GPR183 (G protein-coupled receptor 183)
- ISLR (immunoglobulin superfamily containing leucine rich repeat)
- LIPG (lipase G, endothelial type)
- LMAN2 (lectin, mannose binding 2)
- LRRTM2 (leucine rich repeat transmembrane neuronal 2)
- MOXD1 (monooxygenase DBH like 1)
- NRN1 (neuritin 1)
- ODAPH (odontogenesis associated phosphoprotein)
- PIP5K1A (phosphatidylinositol-4-phosphate 5-kinase type 1 alpha)
- SCGB2A2 (secretoglobin family 2A member 2)
- SIGLECL1 (SIGLEC family like 1)
- TAFAZZIN (tafazzin, phospholipid-lysophospholipid transacylase)
- TSPYL1 (TSPY like 1)
- ULBP1 (UL16 binding protein 1)

Set: GPC3
